Organism: Homo sapiens
Source: Alliance of Genome Resources disease annotations
Evidence codes: IAGP association of genotype and phenotype; IEA electronic annotation

Associated genes (1):
- PIBF1 (progesterone immunomodulatory binding factor 1): implicated, IAGP | implicated via orthology, IEA based on Pibf1 (Mmu)

Disease: Joubert syndrome 33
A Joubert syndrome that has material basis in homozygous or compound heterozygous mutation in the PIBF1 gene on chromosome 13q21.
Identifier: DOID:0080279
Synonyms: JBTS33; PIBF1-RELATED CONDITION
Parent terms: is a Joubert syndrome
